Upper Aerodigestive Tract Neoplasms
Homo sapiens, DisGeNET, all sources

UMLS: C0887900
Class: Neoplastic Process

Score 0.3 or more (24):
- AREG (amphiregulin)
- BCL2 (BCL2 apoptosis regulator)
- BCL2L1 (BCL2 like 1)
- CEBPA (CCAAT enhancer binding protein alpha)
- CSF3 (colony stimulating factor 3)
- DPYD (dihydropyrimidine dehydrogenase)
- EGFR (epidermal growth factor receptor)
- FAT1 (FAT atypical cadherin 1)
- GPX1 (glutathione peroxidase 1)
- GRP (gastrin releasing peptide)
- MAL (mal, T cell differentiation protein (MAL blood group))
- MAPK1 (mitogen-activated protein kinase 1)
- MAPK3 (mitogen-activated protein kinase 3)
- RAD51 (RAD51 recombinase)
- RARB (retinoic acid receptor beta)
- STAT6 (signal transducer and activator of transcription 6)
- TGFA (transforming growth factor alpha)
- TYMS (thymidylate synthetase)
- UROD (uroporphyrinogen decarboxylase)
- VEGFA (vascular endothelial growth factor A)
- XRCC3 (X-ray repair cross complementing 3)
- BAP1 (BRCA1 associated deubiquitinase 1)
- APOBEC3B (apolipoprotein B mRNA editing enzyme catalytic subunit 3B)
- PRAME (PRAME nuclear receptor transcriptional regulator)
